Gene list: NCOR1
Species: Homo sapiens
Database: Harmonizome dataset Hub Proteins Protein-Protein Interactions
Description: nuclear receptor corepressor 1. This gene encodes a protein that mediates ligand-independent transcription repression of thyroid-hormone and retinoic-acid receptors by promoting chromatin condensation and preventing access of the transcription machinery. It is part of a complex which also includes histone deacetylases and transcriptional regulators similar to the yeast protein Sin3p. This gene is located between the Charcot-Marie-Tooth and Smith-Magenis syndrome critical regions on chromosome 17. Alternate splicing results in multiple transcript variants. Pseudogenes of this gene are found on chromosomes 17 and 20.[provided by RefSeq, Jun 2010] (NCBI Entrez Gene Database, 9611)
Link: http://www.ncbi.nlm.nih.gov/gene/9611
Set type: hub protein
Association: protein-hub protein associations from aggregated protein-protein interaction data
Measurement: association by data aggregation

Genes (140):
ACTN2, AR, ATXN1, ATXN1L, ATXN3, BACH1, BAG1, BAZ1A, BAZ1B, BCL6, C1D, CBFA2T2, CBFA2T3, CD40, CDK2, CEBPB, CHD1, CHUK, CLK1, CNOT2, COPS2, CORO2A, CREBBP, DACH1, DACH2,
DDX20, DHX30, DZIP3, EMD, EP300, ERBB2, ERBB4, ESR1, ESR2, ETS1, ETS2, ETV6, GPS2, GSK3B, GTF2B, H3C1, H4C1, HDAC1, HDAC3, HDAC4, HDAC5, HDAC7, HDAC9, HESX1, HEY2,
HSPA4, HTT, KDM4A, KDM5C, KIF11, LIN54, MAPK14, MECP2, MYB, MYBL2, MYOD1, NCOA1, NCOA3, NCOR1, NCOR2, NELFE, NFE2L2, NFKB1, NFKBIA, NR1D1, NR1D2, NR1H2, NR1H3, NR1H4, NR1I2,
NR2E3, NR3C1, NR6A1, PDCD2, PGR, PHB1, PIAS1, PML, POU1F1, PPARA, PPARD, PPARG, PPP1CA, PPP1CB, PPP1CC, PRAM1, PTMA, RARA, RARG, RBBP7, RBPJ, REST, RUNX1, RUNX1T1, RXRA,
SAFB, SAFB2, SAP30, SF3A1, SF3B3, SIN3A, SIRT1, SKI, SKIL, SMARCA4, SMARCB1, SMARCC1, SMARCC2, SNW1, SP1, SPEN, SQSTM1, SRCAP, TAB2, TAF6, TAF9, TBL1X, TBL1XR1, TBL1Y, TCF3,
THAP7, THRA, THRB, TP53, TP53BP1, TRIM28, TRIM33, TXNRD2, UBC, UBE2I, VDR, ZBTB16, ZBTB33, ZBTB7A, ZMYND11
